Organism: Homo sapiens
Source: miEAA, NPInter precursor

microRNAs (1):
- hsa-mir-411

microRNA set: NONHSAG052623
